Atypical Polypoid Adenomyoma
Homo sapiens, Harmonizome dataset DisGeNET Gene-Disease Associations

Link: https://www.disgenet.org/browser/0/1/0/C1300347
Set type: disease
Association: gene-disease associations curated from genetic association studies
Measurement: genetic association by data aggregation from genome-wide association and other genetic association studies

Genes (7):
CDKN2A, CTNNB1, CDKN1A, MME, MLH1, SATB2, CCND1
